Organism: Mus musculus
Source: Alliance of Genome Resources disease annotations
Evidence codes: IEA electronic annotation

Associated genes (1):
- Smpd1 (sphingomyelin phosphodiesterase 1, acid lysosomal): implicated via orthology, IEA based on SMPD1 (Hsa)

Disease: Niemann-Pick disease type A
A Niemann-Pick disease characterized by onset in infancy and involvement of neurological tissues that has material basis in an autosomal recessive mutation of the SMPD1 gene on chromosome 11p15.4.
Identifier: DOID:0070111
Synonyms: acid sphingomyelinase deficiency, neurovisceral type; classical Niemann Pick disease; neuronal cholesterol lipidoses; neuronal cholesterol lipidosis; Niemann Pick's disease type A; Niemann Pick disease, acute neuronopathic form
Parent terms: is a Niemann-Pick disease
